Tbp (TATA box binding protein) (part 3 of 4)
Mus musculus, TFLink, small- and large-scale evidence

Targets, continued:
Eif3j1 Ca12 Osbp2 Srpk2 Dhx30 Brf2 Atg3 Cyria Itpka Mtfp1 Jakmip1 Lamtor4 Shb Nfix Trim34b Sem1 Zswim6 Ndufaf7 Atp8b2 Cenpv Ogg1 Lysmd4 Ccnb2 Rabac1 Zfp719
Gsdma Depp1 Pygo1 Pak3 Smim10l1 Klhl24 Mob3a Or10ak16 Ntn3 Pias1 Poglut3 Dock9 Pias4 Spef1l Fam13a Dcaf12 Tmem156 Ndufb9 Zfp369 Cldn34c1 Lat Gm20422 Fam24a Chrd Urb2
Fn3k Gpr37 Usp17lb Srsf1 Adamtsl5 Myo1d Arpc5 Taf8 Cactin Manbal Gpr83 Cul2 Fmc1 Ptpa Syde2 Kcnj6 Tmem161a Pepd Ubxn11 Pld2 Lpar5 Entpd5 Ufsp1 Mt-Cyb Tent2
Slc26a7 Sulf2 Phax Chmp2a Lrba Podxl Wdfy4 Gpd1 P3r3urf Ubxn2b Limk1 Ints7 Arhgap31 Oxld1 Pou2af3 Cmc2 Pnrc2 Lancl1 Smad5 Prr23a2 Foxc1 Qsox2 Yipf6 Ppp2r3a Trappc12
Supv3l1 Lrrc36 Bub3 Elmod2 Akap13 Shld1 Npffr2 Zfp26 Slc29a3 Fancf Atrn Brat1 Fubp1 Arhgap45 Kif3b Egln2 Cand2 Pet100 Pcyox1l Grhl3 Fry Parp6 Plek Fem1al Siva1
Dcdc2a Fam53a Rpl6 Tep1 Auh S1pr2 Arl16 Gm9747 Hltf Mims1 Nrarp Dhrs7c Amotl2 Cdc45 Antkmt Vnn1 Pglyrp3 Ccdc170 Ighv1-53 Ubr2 Myl4 Gm6034 Snx2 Zfp944 Etaa1
Ccdc80 Naa25 Plcl2 Tuba1c Arid1b Actn2 Tssk1b Dstyk Elp6 Kit Chp1 Znhit2 Fiz1 Il1r2 Nherf4 Tbc1d25 Pgap6 Cdk17 Morc2b Smim12 Ap3s2 Vdac1 Sf3a1 Mkrn1 Slc7a9
Dnajc19 Nsmce1 Tmem52 Stx6 Msl3 Naxe Tbx2 1700010I14Rik Tcea2 Or4c117 Wdsub1 Mapk1 Myh13 Zfp276 Ints2 Nkx2-5 Arhgdib Nolc1 Drc4 Zfp316 Aff1 Lst1 Foxo6 Fgf13 Acp3
Tmem47 Ldha Cby3 Cadm1 Pitrm1 Slc4a5 Psmb10 Map1lc3a Crlf3 Igfbp1 Plaa Fkbp1a Smim22 Ido1 Tmem43 Rps19 1700122O11Rik Htr2c Esam 6430550D23Rik Mxra7 Mall Plcd4 Try10 Vav3
Lif Peg10 Parp14 Slc25a51 Fam47e Lamb2 Adarb2 Atn1 Ube2fb Top2a Acsf3 Mdh1b Krabd3 Rida Riox2 Gpr55 Cct5 Ubtd2 Id1 Dse Fundc2 Eno2 Dpy19l1 Gnpda2 Mlf1
Slc18a1 Sparc L3mbtl1 Catsper1 Gm11149 Capn5 Casp1 Fancl Ccnt2 Mrps23 Abhd8 Hmx2 Nop53 Rad18 Flvcr1 Bcap31 Wnk1 Rcn1 Adamts5 Gtf2h2 Clcnkb Cdh11 Lgi4 Hs6st2 Ift74
Gm11627 H2ac21 Eda2r Slc2a5 Prkn Trmt10a Wdr1 Wrnip1 H2ac23 Cog2 Zc3h14 Wdr77 Blvrb Copa Slc16a11 Ywhae Cyp2ab1 Secisbp2l Ism1 Dhx34 Cflar Mdk Tufm Ndrg3 Cfap57
Htr3a Apoc3 Itm2c Or5m13b Zcchc4 Tcea1 Acbd5 Exoc6b Phf11 Sri Ulk3 Clec4g Nadk2 Rpgrip1 Chmp1b2 Cobl Prss3l Psmd12 Vamp4 Ctsc Plod2 Slc35b4 Tmem39b Rhov Zer1
Cdh1 Psd Topaz1 Spata2 Evi2a Pcsk2 Atp6v1c1 Galnt12 Iqank1 Hrct1 Slc5a11 Tnfsf13b Klhl6 Wdr3 Aco1 Abhd5 Wasf3 Rab23 Csta2 Sdf2 Zbtb46 Ywhag Tcam1 Cox8a Rnf144b
Aars1 Mras Calca Hnrnph2 Slc35b2 Dnajc22 Zbtb5 Tfeb Mbip Klhdc8b Ccdc177 Havcr2 Mospd2 Usf1 Prm3 Sik2 Smagp Ciita Fmo5 Gabrb3 Parp9 Atp6v1e1 Bag5 Dip2a Albfm1
Dus1l Rrs1 Chst1 Elovl4 Prep Uroc1 Rbmxl1 Ranbp9 Serpina6 Recql Ddhd2 Plpp5 Angel1 H1f2 Spink5 Tm7sf3 Trmt112 Gpr50 Krt7 Sil1 Aacs Zfp473 Mboat1 Aimp1 Fyco1
Inpp5k Abcd3 Spic Zfp672 Pasd1 Pola1 Ctsf Rbbp8 Pcdh17 Cpne7 Cyp3a11 Polr1d Pyroxd2 Pask Pcdhga6 Sbspon Tulp2 Ift122 Hs3st6 Med18 Ccdc90b Phospho2 Phospho1 Hdac4 Pcdhb14
Traj9 Cracr2a Trim59 Xab2 Rai14 Rnf135 Atp6v0a1 Reep5 H2-D1 Nipbl Frg1 Bclaf3 Bend5 Catspere2 Wfdc18 Smpd3 Rundc1 Serpine1 Sorbs3 Brdt Ssbp1 B3glct Jam3 4930595D18Rik Smoc2
Cylc2 Mmab Spa17 Ptgr1 Glp2r Cep192 Brix1 Arhgef28 Apobec1 Kif4 Ddx54 Ercc1 Colgalt2 Rp9 Plin4 D1Pas1 Mbd5 Cdk2ap2 Prss39 Tnnc2 Raver2 Gja4 Ufm1 Hoxd1 Rfx1
Eif4ebp2 Pdk3 Erg Dnajc1 Abraxas1 Slc4a11 Tti1 Spg21 Csnk1g1 Fbxo40 Glce Unc13b Cdkl5 Faf1 Cnnm2 Pdzk1 Skic2 Dus2 Cd300ld3 Abi1 Nub1 Ttbk2 Acaa1b Slc4a8 Arhgap12
Tmem86b Edc3 Cers1 Xk Ccdc188 Mfhas1 Cttnbp2 Dnajc25 Nudt16l1 Psmb5 Lrrc37a Sh2d4b Cdk12 Bmp3 Mup7 Tmsb10 Tnp2 Cpped1 Ccr2 Cenatac Uba2 Palld Strap Ngrn Klhl9
Stc2 Ankrd12 Rsl24d1 Lrrc4 Calr Espl1 Ankrd37 Tox2 Slc5a9 B4galt4 Gm10306 Rgs12 Dctn4 Tpra1 Kcnip2 Meiosin Grem1 Chchd5 Cep120 Gm6658 Trip13 Rgs13 Duox2 Snai2 Prima1
Dnajc21 Ankrd48 Mrps25 Igkv19-93 Mapk11 H2ac22 Clu Slc2a1 Stam Gm42674 Ascl5 Mrpl37 Lamc3 Fyb1 Ndufa11 Cldnd1 Ulk4 Rps6ka5 Pnpo Ggt1 Ankrd7 Synj1 Akap7 Pou2f1 Fzd9
Mblac2 Pcgf2 Ddrgk1 Smim15 Ppp1r42 Mlana Ctnnd1 Tmem9b Spop Pafah1b3 Adam15 Slc4a10 Tmem169 Adgra2 Unc5c H2-Ab1 Kdm4b Pkp1 Hcn4 Gm20661 Mael Dpysl2 Ddx31 Arl6ip4 Tnf
Cfap47 Ndufaf1 Npy Phf10 Erbb3 Ap2a1 Ubn2 Mrpl51 Tcf7l2 Tmem178 Adgra1 Abcc12 Tstd3 Rabgap1 Naip6 Crkl Lclat1 Rtn4 Gulo Abi2 Plet1 Olig2 Hyal1 Ccnb3 Mtrf1
Rimbp3 Siglece Kdf1 Sp140l2 Slc30a9 Zcchc14 Fdft1 Megf11 Cybc1 Trap1a Gpr149 Ebf1 Calm3 Csn3 Plxnb1 Acer2 Atp6v1f Rab5c Fgfbp3 Pzp2 Tesk1 Eloc Vstm5 Ppm1e Mpv17
Lamc1 Tmem106c Gm20696 Zkscan14 Fbxl2 Cenpm Pik3c2g Uqcr11 Phf13 Atp5f1e Anxa7 Pcdhac1 Iqsec2 Scn3b Tax1bp1 Gadd45a Zfp54 Adgra3 Nmur1 Six4 Zrsr2 Hpse Scaf4 Dppa3 Naa60
Ggh Cbr4 Glrx5 Calr4 Spi1 Msr1 Rfpl4b Aldh3b1 Gnl2 G6pc3 Ecscr Trmt10b Cdh8 Uty Ccbe1 Dmap1 Nuak2 Mpv17l Zkscan4 Zfp597 Ssu2 Rhbdl3 Siah1a Smim41 Panx2
Tti2 Tbk1 Rap1gap2 Lrp2bp Larp4b Bcl2l1 Mesd Pdgfd Dach1 Gpx2 Nutm1 Bloc1s4 Abhd10 Proser1 Npr1 Bnip1 Cd151 Sgsm1 Tspyl2 Mpdz Pilrb1 Iglc3 Awat2 Gm11172 Aifm1
Upp2 Ccar1 Faim2 Smyd2 Zfp142 Clip3 Rfx7 Rab27b Neurl1a Rab6a Papss2 Scamp4 Trim32 Dcps Hsd11b1 Rev1 Gpr171 Tdrkh Lrp2 Larp7 8030474K03Rik Mknk2 Cdadc1 Zfp324 Zfp941
Vps25 N4bp1 Bcl2a1d Zdhhc3 Thg1l Nos1ap Atp6v1g1 Fastkd2 Flrt2 Whrn Poldip3 Ajm1 Ppm1f Mcee Gpr150 Hgfac Spem1 Cytip Slc39a11 Serp2 Dusp28 Tns1 Tspan31 Abi3bp Mogat1
Cimap1a Gxylt2 Haus5 Pm20d2 Prkca Tmem214 Cep41 Ckap2 4930522L14Rik Katnal2 Ylpm1 Hrob Gpr107 Akr7a5 Pcsk9 Mkrn3 Fgfr2 Hps5 Nipal1 Abcc6 Acad11 Il1r1 Marcks Hsd17b8 Dbx1
Scara3 Apbb1 Acvr2b Lama5 Kansl3 Slc35h1 Tmem132c Supt3 Crtac1 Gfer Ypel3 Lonrf3 Creb3l2 Neurl1b Cpox Sim2 Cryzl2 Ccdc15 Smarce1 Cnga3 Def8 Rpl15 Hint2 Uqcrb Fgf5
Ifitm7 Ttc36 Toe1 Zfp219 Dtx2 Bicra Slc35c1 Lyrm1 Txnrd3 Greb1l Cd164l2 Bmp8a Arl8b Ano9 Csrp3 Vps50 Comt Pitpnb Spint5 Zzef1 Tstd1 Mfap3l Klf2 Tmem18 Gnai2
Pcp4l1 Polr2g Pcca Usp44 Arpp21 Mgat5 E4f1 Rrp15 Zfp91 Romo1 Nup54 Tmem143 Zfp93 Scn3a BC029722 Fbxo9 Mterf3 Gabarap Gpsm1 Galt Rpa1 Agpat5 Bag4 Igbp1b Dffa
Pomp Serpind1 8030441M13Rik Tmem9 Timm29 Zfand4 BB014433 Ccdc146 Asxl1 Il17rc Neil3 Cdc42 Kctd7 Gbf1 Ckap2l Slc6a13 Aldh8a1 Apol8 Gng10 Rps15 Fv1 Tex26 Dnlz Nxpe4 Hat1
Tmem266 Tspan12 Ctbp2 Ywhaq Dglucy Ccnl1 Robo4 Ndufs3 Zfp518b Arid3b Phldb1 Cnep1r1 Ms4a13 Cript Rbis Mrps22 Sox30 Fhad1 Cox6b2 Cd1d1 Fn3krp Rnf19a Ppp1cb Btbd18 Otulinl
Abhd18 Ca13 Mtg1 Smchd1 Rasal1 Atp6v1d Tbc1d14 Thoc2l Ifitm10 Dnm1 Tmppe Sema6c Lrrc56 Hs6st1 Pradc1 Bmal2 Fhl1 Stk26 Hexim1 Tnnc1 Erlin2 Or6d12 Adcy5 Cct3 Prps2
Lsm5 Cnot6 Zfp599 Amot Npat Ptch1 Or10ak11 Hsd17b7 Pkn3 Sack1b Taz Maneal Sgtb Mib2 Tmem198b Trim12c Zwilch Vti1a Bicd2 P4hb Plekhd1 Gm973 Cep57 Teddm2 Zfp322a
Rplp2 Stoml1 Aamdc Rrbp1 Rmc1 Tmem167 Inafm2 C2cd5 Ocstamp Esx1 Olfml1 Mrtfb Rexo1 Ccdc86 Parp2 Hes2 Grm8 Insyn2b Psd4 Zfp418 Mycbp Slc9a8 Gtf3c1 Col6a1 Ina
Ranbp6 Synpr Zfp704 Plekho2 Gimap7 Adad1 Stard13 Lyar Fundc1 Cdk11b Mro Ppwd1 Mov10 Atp5mc2 Ccdc166 Cds1 Or4c110 Sptb Itga1 Phf19 Zfp455 Meox2 Slc9a9 Arpc1a Zfp64
Gale Pdk4 Grhl2 Casp2 Osbpl6 Btf3l4 Lrrcc1 Med24 Hoxb1 Gja3 Kiaa1522 Ncdn Pex11a Dnhd1 Gh Sbno2 Ikbip Ctsz Kif13a Pgap2 Kcp Sbf2 Vcl Crip2 Prelid2
Hdhd2 Apoe Ces3a Bbip1 Ffar2 Klhl35 Phka1 Irak2 Rnaseh2c Sytl3 Padi2 Faf2 Atp6v1b2 Entpd8 Ddx1 Sike1 Pm20d1 Atp5pf Dbp Spint2 Gdpgp1 Slc38a3 Gm10722 Hal Trim50
Alox8 Nup205 Tmem184a Man1a2 Hus1 Luzp1 Hoxa1 Atg16l2 Zfp287 Mtch2 Ghitm Rtp1 1810062G17Rik Mcm7 Ppm1a Cntd1 Lysmd1 Cdkn2aip Rcc2 Zfp300 Tbpl1 Pabpc5 Plekhh2 Gm21411 Ddx42
Doc2g Septin11 Mtarc2 Klk8 Wdr90 Ubac2 N4bp2l2 Wbp2 Bcl6b Dynll1 Kpna3 Mettl17 Scaf1 Tmem135 Tssk2 Ankzf1 4930519G04Rik Mt3 Laptm4a Lpar2 Notum Spint1 Cfap20dc Hoxa7 Ttc28
Kpna6 B430218F22Rik Sct Abca15 Ap4m1 Heatr5b Fance Cgas Tsen54 Dzank1 Tgif2 Hnrnpl Fsd1l Fam229b Sec62 Rundc3a Nme2 Adgrf1 Acsbg1 Atg2b Letm1 Mtmr11 Pip4p2 Cct2 Fscn1
Svil Grb7 H2bc7 Hoxc12 Sass6 4930558K02Rik Pdzd8 Slc33a2 Tom1l2 Tsga13 Iqcf3 Ret Ybx2 Wipf2 Ints1 Carhsp1 Api5 Atp4a H2ac15 S1pr4 Ctnna1 Uevld Raf1 Map3k20 C5ar2
Gm17455 Cul3 Slamf9 Iqgap2 Sfxn4 Thap11 Gatd1 Urad Igsf9 Slc7a4 Zfp758 Pemt Zfp69 Slc25a15 Nkain4 Arid3a Fem1a Shox2 Lck Tapt1 Pikfyve Mgll Spock3 Oas1b Zfyve26
Gsx1 Nab1 Arx Hr Gchfr Top6bl Prex1 Cacfd1 Spaca7 Tspyl1 Sptan1 Tagln Uck2 Rbm12 Bcr Cnot3 Atmin Chd1 Prpf38a Catsperg1 Mprip Vezt Ttf1 Accs Ist1
Cep135 Pnpla2 Gm37988 Wipi1 Pla2g2d Ldb1 Lnx1 Mplkipl1 Angptl1 Herpud2 Hycc2 Mcm4 Tbcc Ccdc182 Dtx3 Fam168a Gdf5 Gpx1 Mx2 Elk1 Glmp Arnt2 Saa1 Zfp850 Slc39a5
Zfp74 Lgalsl Pnoc Nid1 Rpl27 Pisd Cebpz Pdgfrb Ddit4 Ttc12 Stpg4 Hoga1 Rap2a Klhl20 Nepn Ppp3ca Phxr2 Tubb2a Calhm5 Foxk2 Tubd1 Tatdn1 Hoxb3 Rab39a Sfswap
Zfp346 Kctd10 Sntg1 Fam13b Akr1d1 Cdkn2a Idua Tmub2 Cnnm1 Tcf24 Ptk2 Atp6v0d1 Dync2i1 Anxa2r2 Ankrd50 Gscdt Plekha8 Asz1 Psmc3 Sgms1 Trappc3 Efcab10 Dnajc11 Sltm Chchd10
Sav1 Rbbp9 Plscr2 4921524L21Rik Gpr180 Trim42 Cep295 Tmc2 Btbd6 Itfg1 Rapsn Ect2 BC025920 Slc26a9 Ddx3x Lad1 Axl Slc46a3 Gm14418 Arpin Insm2 Lyz2 Adrm1 Fmr1nb Pola2
Neurl3 Nt5c Insig2 Cpa5 Srrm4 Gm20708 Onecut1 Cep55 Git2 Lmnb2 Ran Dcun1d4 Smad4 Stx8 Akap10 Tchp Clec14a Cd47 Nox1 Glcci1 Bbs4 Ankrd9 Poglut1 Tor1aip1 Map3k1
Mapk6 Hsh2d Gtpbp3 Acnat1 Ccdc159 Fam227a Bik Spata17 Dnai7 Mrgbp Dcp1b Tm6sf1 Cep350 Dag1 Pdcl Son Spag16 Oog4 Ghr Nsg2 Prss57 Gpcpd1 Nup58 Tmem8b Rnf121
Actl11 Ggps1 Clca3a1 Klhdc10 Osbpl10 Majin Gps2 Hoxc9 Qki Sf3b6 Txndc2 Hdgfl3 Fads2 Znrf3 Gpsm2 Armcx1 Zpbp Shprh Apba1 Nlrc4 Cplane2 Mettl27 Ugt3a2 Selenop Troap
Capns1 Mif4gd Zdhhc15 Slc7a8 Actrt3 Calml3 Neurl2 Cst13 Wdr6 Sprr2k Slc68a1 Urgcp Zfp871 Rhou Pex3 Arhgef19 Six2 Gm9936 Elmo3 Tpgs2 Chrnb2 Gm14410 Lrrc34 Spast Kctd17
Fam193b Vdr Ecm1 Vwa5b1 Tmx3 Itfg2 Rpl31 Ammecr1l Ndufs8 Bcor Actl10 Sema3b Tor2a Dnah5 Tha1 Chchd2 Tcaim Tmem117 Mtmr3 Utp6 Parl Dgkg Cops5 Gdpd5 Pdcd6ip
Prkaa1 Adam11 Taar2 Sfpq Nfkb2 Slc25a40 Clrn1 Fkbp3 Stc1 4930404H24Rik Ccdc8 Fyb2 Aamp Caskin1 Rita1 Fgl2 Sdccag8 Baalc Psmd5 Wwp2 Irx3 Dnajc27 Chst8 Plppr2 Nifk
Tacstd2 Zfp408 Ifi204 Armcx5 Rps14 Ubox5 St8sia4 Eif3i Aig1 Agfg1 Rab5b Ddx49 Chdh Nf1 Mnt Prkar1b Wdr64 Psma4 Prkdc Pofut1 Spns2 Ssu72 Ap3m1 Ctdnep1 Olfm1
Chrnb1 Scn1a Scrt1 Pacs1 Kank3 Nmbr Slc23a2 Ephx1 Tspan17 Tmem175 Gda Pitpnm1 Ptger1 Fras1 Hs3st4 Napepld Gja5 Setd1a Cyp2d22 Apoa1 Abcc10 Ccdc120 Serpina1b Nnmt Lbx2
Med29 Tsku Il4 Mfap4 Sult2a3 Mtif3 Lsm2 Grtp1 Nudt9 Nfrkb Bpnt1 Eno4 Farp1 Agxt2 Kat6b Sephs1 Actl9 Wdr55 Zfp36l2 Gjb1 Fmo2 Sclt1 Cd99l2 Trbv31 Txndc11
Fuca2 Gabre Csgalnact2 Cul4b Sec14l2 Wdr59 Smcp Rpl22 Col1a1 Angptl4 Rdh5 Gm20441 Reln Or4d11 Foxd2 Tpm4 Ska1 Necab3 Btn1a1 Mier2 Eme2 Mindy2 Gm42688 Zfp429 Twnk
Svs3a Snx30 Zbtb1 Per3 Cuedc1 Acvr1 Ddx43 Ldlrad3 Selplg Agap1 Dnai4 E2f1 Ubl7 Lin9 Aasdhppt Tmem191 Bspry Erbb4 Ext1 Cxxc1 Vps41 Txndc8 Naga Acsl4 Cdk9
Triqk Gm6133 Amer3 Rps8 Zfp113 Nxf1 Cc2d1a Apool Zfp658 Foxs1 Gpld1 D3Ertd751e Ncf1 Gm11444 Acox2 Snrpd1 Srd5a1 Gbp8 Egf Smoc1 Csde1 Prn Fbxw5 Pon1 C1galt1
Irs2 Ica1l Orc4 Ptpn22 Cpne8 Cilp Tespa1 Fhip1b Fdx2 Zbtb39 Ankrd63 Rsbn1l Mios Rdh8 Tcp11 Spata32 Atp23 Cripto Lsamp Garin5b Gm11733 Pdlim2 Ap2b1 Msh3 Cwc27
Rfxap Thsd4 Slc25a36 Epo Rbl1 Rbx1 4931422A03Rik Tmem50b Cmtm8 Tuba4a Mbl1 Farsa Slc20a2 Ano7 Ift52 Potefam1 Selenok Gstcd Pgam5 Zmpste24 Rpl37 Lims2 Sdhaf4 Npm1 Sp4
Tmem253 Ndufv1 Homer3 Nos3 Gabrp Acrbp Ctnnbl1 Trappc8 Iigp1c Ripk3 Slc35f3 Cfap100 Arhgap19 Spats2 1700128F08Rik Il18 Zfp644 Parp3 Lpo Mfsd6l L3mbtl2 Telo2 Cfap119 Nckap1 Myof
Rbm24 Bicc1 Mc4r Emid1 Lyz3 Pik3cb Msto1 Spata6l Ikzf3 Naf1 Socs7 Kctd16 C1qtnf6 Nfyc Cuta Prps1 Gprin2 Man2b1 Txndc16 Mbd3l1 Psmd4 Dbh Il17rb Ablim2 Pfdn4
Hgsnat Spink2 Rnf125 Lrp4 Gm10384 Prune1 Proser3 Garem2 Afdn Rmdn3 Psme1 Socs6 Pgbd1 Rfc1 Ambra1 Ark2c Dmd Prss42 Acly Pklr Cyp2u1 Rpl3l Vps39 Cdc25b Dach2
Camk2a Zfp526 Edil3 Eml3 Fam241b Dbnl Tfb2m H2-T10 Rtkn Rap1gds1 Tgm3 Impdh2 Emilin1 Pds5a Inka2 Kynu Ddx19b Ctnnal1 Pclaf Gmip Rap1gap Gal3st1 P4ha1 Tnrc6c Setx
Etv6 Tm4sf1 Zfp605 Slitrk5 Ube2b Apobec2 Akap8 Phc2 Mpc1 Tnni3 Upf3a Or4p19 Zfyve16 Nefm Ccdc110 Ushbp1 Wdfy3 Spo11 Fermt2 Ccdc122 Nagk Bud13 Ddx27 Megf10 Lzts1
Atg12 Nectin4 Prss23 Dhx57 Lipa Impdh1 Slirp Zkscan8 Smg8 Rspo4 Aard Zfp788 Caskin2 Nkiras1 Csf1 Cd247 Zbtb40 Slc17a4 Yeats2 Slc22a1 Slc47a1 Slc9a5 Glipr1l2 Gnb3 Ogdhl
Ppp3cb Igfbp6 Tex13b Eddm13 Pgs1 Abcb1a Usp21 Slc38a5 Chrna5 Arg1 Fig4 Kdg4 Tomm6 Abcc3 Dgkz Sema3c Sirt7 Slc6a16 Meaf6 Tor4a Slc9b1 Rgs1 Lingo1 Dnaja1 Ubap2l
Glt6d1 Arl6ip6 Six1 Fat2 Or5ak4 Slc34a3 Fam228a Tbx1 Nefh Ctps2 Bmp2k Tekt5 Faxc Smpd2 Tbc1d9 Nxnl2 Rara Hus1b Prpf18 Hsf5 Mapkapk3 Higd1b Kctd9 Gm12258 Gltp
Vbp1 Zfp956 Pcdhb2 Sdcbp2 Dcun1d2 Fam171b Ccdc66 Snrpb2 Hoxc5 Zbtb37 Crp Hsp90ab1 Sec31b Heatr6 Gm14322 Ppp4r3a Naa11 Bcl11b F7 Nlk Ankrd33b Dot1l Trbv12-2 Pla2g10 Lrmda
Tmem168 Defb30 St14 Dffb Pigk Ovgp1 Gm5142 Sfrp4 Gcg Sh2d2a Pars2 Gm28041 Neurod1 Mllt11 Kcnt2 Rasa1 Crct1 Sp100 Prr12 Gm11992 Lmod3 Gpd1l Dgcr6 Slc39a8 Cds2
Ifi211 Angptl6 Slc2a6 Gtf2f2 Cdc20b Gdf1 Med12l Pop5 Adam33 Pdcd2 Crot Gm29094 Irx5 Ifrd1 Mtf1 Jmjd6 Stard8 Glb1l2 Dbn1 Actg1 Fam91a1 Msl2 Kcnj13 Tedc1 Scai
Zfp809 Rpp40 Me2 Ercc8 Supt7l Ppfia1 Serinc5 Cacna2d3 Myo1g Arhgdia Kbtbd4 Eps15l1 Mrpl34 Unc79 Mark3 Tmprss11c Tlcd2 St8sia6 Ccnb1ip1 Cntrl Egfem1 Chga Zfp428 Arhgef18 Tcstv2b
Tstd2 Adamtsl1 Krt72 Creg1 Capn7 Cthrc1 Tmem69 G6pdx Ppp2r2d 4930544D05Rik Zbtb32 Dnm3 Tmbim4 Pou3f4 Pom121 Prpf6 Mmgt2 Prb1c Dsp Arhgap42 Hsd17b10 Pde4a Ca4 Phkg2 Cyp2t4
Itih2 Slc35f6 Agbl4 Zfp607b Slc19a3 Cypt3 Dynlt5 Asb4 Sec22c Ksr2 Slc24a3 Itgb3 Sema3g Hmcn1 Sult1d1 Pla2g4e Pcdha5 Ces2g Klkb1 Psmb4 Vasn Macroh2a1 Rtkn2 Gmfg Ppp4r3b
Trim23 Cnot10 Zbtb3 Mrpl12 Brox Uqcrfs1 Ube2d2b Ap5z1 Cenpc1 Mon1b Slc67a2 Ik Chmp4b Layn Ehbp1l1 Clasrp Hes5 Klhl41 Epyc Prdx4 Zfc3h1 Slc24a5 Golm1 Ndnf Chsy3
Blm Opn1sw Skint10 Pdia6 Gm21969 Sub1 Atp2c1 Ces2c Ebf3 Ocln CN725425 Elmo1 Mettl15 Psma1 Syt3 Map1b Cecr2 Lrrc7 Galnt18 Fstl5 Cask 4933415A04Rik Vgll3 Atp1a2 Nedd4
Gtpbp6 Grpel1 Fam50b Psmb8 Zmynd12 Barx2 Morc4 C2 Clhc1 Rab3a Cdca7 Homez Mst1 Gnat1 Cfhr1 Nfia Akr1c14 Dnai1 Polg2 Polr2b Sec23a Cep19 A730015C16Rik Pbp2 Rbm6
Nat2 Gm10190 Trpc2 Zfp454 Grpel2 Ppm1b Exosc3 Zfp980 Mical1 Sec24d Bccip Med22 Tsr3 Gorasp1 Pcx Ccdc7a Grb14 Malsu1 Hoxb8 Cfap54 Gstt4 Ilf2 Ctu2 Slc32a1 Ankrd16
Vsig2 Ryk Fam216a Gm10295 Amdhd2 Tmprss5 Bckdha Frmd8 Samd14 Ntm Sit1 Ddx17 Cnot8 Mark2 Ndufc2 H2ac12 Gjb3 Cyp3a57 Tbc1d5 Crabp2 Fbxo41 Thumpd2 Nrp1 Sestd1 Fam174b
Gabrb1 Pkia Sh2b2 Gata1 Zfp458 Piezo2 Hoxb6 Gabrb2 Gsdma2 Muc2 Ints13 Or10d4c Dhrs7 Map2k4 Edem2 Ccl4 Efcab14 Tmem170b Acot6 4930523C07Rik Tmtc4 A530084C06Rik Lrrc75b Dyrk2 Nsd1
Utp25 Proc Plod1 Psors1c2 Atp5f1b Hmox2 Slc15a5 Jdp2 Anks1b Zfp354c Cldn9 S100g Fam181b Shroom2 Dlgap2 Ptprc Slc72a1 Gapt Haus7 Septin4 4930544G11Rik Fpgt Itgb5 Herpud1 Acsl1
Sox4 Cd86 Spmip11 Eva1a Ccdc138 Gm49486 Lag3 Slc16a14 Zfp959 Mrpl41 Psma5 Hspb7 Zfp267 Gsap Plxna3 Dusp16 Stk10 Midn Or4k38 B4galt2 Rtn1 Zfp687 Sdad1 Nt5c3 S100a11
Fer1l5 U2surp Camk2n2 Cxcr5 R3hcc1l Or5p56 Cbx2 Pirt Gigyf2 Zfp185 Ust Polr2f Mymx Copz2 Slx4 Eif4e Arhgap33 Cadps2 Fzd1 Or52b2 Rsph14 Zfp729a Sh2d3c Hnrnpll Pdlim4
Ttc41 Usp26 Fa2h Brd1 Wdr86 Irs3 Rgl1 Syt12 Ly6g6d Cacna1e Snupn Gadd45b Tcap Khdrbs1 Prok2 Rasl10a Dlx5 Tspan18 Ptprn2 Btbd9 Rbm26 Dpy19l4 Coasy Rbm15 Parp4
Spag1 Adgrf3 Nicn1 Spdef Erln Slc9a4 Nectin2 Dock7 St3gal2 Ppp2r2a Msmb Xdh Zkscan16 Arglu1 Ube2d3 Gpatch8 Drg1 Trbv3 Cycs Rpl30 Med21 Palmd Atg4c Lama2 Rasl2-9
Adra1b Retn Sult1b1 Rpap2 Dlg2 Zfp260 Xrcc3 Trim46 Rnf207 Lrrc20 Rnf113a1 Mapk8ip2 Rtca Slc15a4 Gm26897 Cdc42ep4 Rabggta Tmeff1 Bloc1s2 Mocs2 Apela Pate2 Aebp2 Relb Cnot6l
1810049J17Rik Tor1b Hemk1 Gpr37l1 Klhl3 Ddr1 Spry2 Celf4 Slc38a1 Higd1a Elovl6 Gtf2e2 Tgfbi Osbpl8 Wdr5 Aarsd1 Ppp2r3c Atp1a3 Atosa Reep6 Pgk2 Tmem238 Ntpcr Mrpl58 Rnf225
Onecut2 Nnt Cyp2a12 Kiz Gm12695 Tpp2 Tmem198 Galm Zc3h15 Top1 Galnt9 Zfp160 5730596B20Rik Tead3 Cd300lf Zfp827 Srrm3 Nanos2 Peds1 4930524J08Rik Rapgef3 Phyh Cfap206 Tbc1d7 Sgo2
Nop58 Wasf2 Hagh Adgrg6 Gmfb Prss32 Hcls1 Tmprss7 Klhl21 Igfbp5 Ipo5 Cog4 Rbms3 Tsks Zbtb7a Atp2b4 Mnd1 Itgb7 Srsf6 Ly96 Eif6 Scpppq1 Srgn Slc7a2 Dlx2
Sumo1 Hspa4l Ca5a Acad8 Nfx1 Padi4 Zfp606 Mtnap1 Ccser1 Rassf8 Ggact Cr1l Fgfbp1 Grip2 Gpt Vps33b Snx19 Alox5ap Fau Atg4a Apob Ccdc181 Cdk16 Mixl1 Slc30a1
S100a13 Trmt2a Adam18 Lrrc47 Atp5mc1 Prss38 Aadat Mrps14 Septin5 Lca5l Arhgap21 Mak16 Sympk Timm13 Glrx3 Slc41a2 Pja2 H2ac4 Ptprcap Ruvbl2 Mapre3 Rpl7 Tfap2b Pptc7 Raly
Smg7 Ptpn5 Adamtsl3 Idh3a Bag1 Gm10782 Dido1 Irf5 Dctn5 Gdpd3 Gm10392 Slc12a6 Zbed4 Pdrg1 Zkscan6 Hoxd8 Odad1 Ccnc Celf1 Lipt2 Vegfb Ces1d Tssk6 Tbc1d13 Pex14
Daxx Rmdn1 Casp7 Faap24 Fam76a Mettl1 Phlda2 Nptx2 Fhod1 Grk2 Lmod1 Mical2 Rpl7a Usp43 Timm8b Sgo1 Ca8 Yes1 Eif3d Nup214 Gaa Ch25h Hp1bp3 Ube2c Diras1
Ralgapb Sumf2 Tbx15 Ccser2 Senp7 Tox3 Ppp6r1 Cdc42se1 Schip1 Taf1a Fn1 Rpl28 Nav2 Zfp655 Metrn Nfatc2 Cab39l Spdl1 Xpo5 Ppp1r1a Scrn1 Adh1 Erap1 Nek9 Vldlr
Lrrc18 Clec2i Disp2 Chst7 Cd180 Ep400 Ski Orm1 H2-Q4 Mroh5 Chsy1 Serpinb6c Dab2 Kcnk6 Cnnm3 Inhba Foxj3 Acsbg3 Prkaca H2-T5 Fermt3 Mmgt1 Zbtb12 Myod1 Sema4d
Elob Tmem205 Gm10720 Zfand2a Rhoa Mgmt Cebpzos Slc52a3 Aip Castor2 Cep76 Ift140 Ppan Rbm12b1 Efhd1 Nckap5l Treml6 Il2rg Dhcr24 Zfp318 Rhbdl2 Sox8 Mpi Hspa12a C4b
Acot4 Iglj3 Agfg2 Ssh3 Inpp5b Ugt8a Cope Emd Dennd4a Gspt2 Snapc5 Ublcp1 Ldb3 E2f3 Ccdc141 Osbp Tsga10 Cd55b Gdf9 Ms4a6c Prxl2c Ddx23 Xtbd1 Gpc6 Or5al1
Dpp6 Slc4a4 Map1a Dvl2 1700006A11Rik Gpr65 Zfp668 Rag2 Arl13b Fam110a Megf9 Irx2 Kif7 Ccnyl1 Fech Rassf6 Slc43a3 Cyp2a5 Agl Jmjd1c Sh3d19 Rnf13 Clec2h Bcas1 Sox11
Cep63 Fbxl12 Fhdc1 Zfp960 Pla1a Usp30 Adamts1 Acp1 Tenm2 Ccdc160 Med9 1700034E13Rik Gm10941 Gask1a Pttg1ip Pard6b Ifit2 Dusp12 Nfe2l2 Gpr183 Icam5 Psmd2 Rcc1l Zfp763 Fancb
Nek11 Ipo13 Gga3 Sfi1 Usp35 Zfp213 Kirrel1 Fdxacb1 H2-Q7 2410002F23Rik Cplx4 Krt77 Pierce2 Ly6g2 Sox12 Coa5 Rnft1 Atg10 Rpgr Cstad Otogl Tmcc3 Npas1 Rnf141 Crisp2
Cabp2 Plin3 Mms19 Ptafr Gm20695 Me3 Ostn Syne4 H2bc12 Rp2 Thap7 1700013G24Rik Hivep2 Hnrnpab Pus7 Col27a1 Acsl5 Xrcc5 Ccdc186 Ccdc63 Smad1 Mcmdc2 Stmn2 Pigyl Lrrc58
Rfc2 Csf2rb2 Ncstn Hemgn Eif4a3 Mettl2 Pde3a Ptrh2 Tbc1d30 Foxk1 Snx20 Fibcd1 Glyr1 Mapre2 Cd82 Ugt3a1 Hmmr Ccnd1 Phf3 Slc35g1 Ss18l1 Pck2 Serf1 Asns Sigirr
Traip Diaph2 Cyp2d10 Letm2 Rapgefl1 Slc27a4 Slco1a5 Itgb1 Bank1 Wac Tlk2 Zfp354a Trim9 Osmr Pgghg Drc2 Pllp Vwa8 Mroh2a Vipr1 Bax Prdm11 Slc22a16 BC024978 Trim31
Fbxo33 Rnf39 Gorab Atr Natd1 Pdgfrl Cbr2 Derl3 St3gal4 Tbc1d21 Zfp746 Pou4f3 Txlnb Slc35a1 Mgat4c Panx1 Cog5 Bpi Cartpt E2f5 Gucy1a2 Tex15 Yif1b Ubald2 Pecam1
Dnmt3l Camk2n1 Rps15a Gpr158 Abtb2 Polr2i Mettl16 Alg2 Sat1 Zfr2 Lbr St7 Pecr Cimip2c Zfp365 Col11a1 A4galt Hpx Lrrc10b Ccdc71 Ffar4 Myoz1 Krt78 Cfp Ppil4
H2bc21 Celf2 Eef2k Sec61bl Kif3a St3gal5 Ufd1 Nr1d2 Syne2 Gli2 Zmym6 Spef1 Fhl5 Litaf Rexo4 Retreg2 AW551984 Mrpl46 Zfp518a Phyhd1 Duxbl1 Ift46 Mrgprb1 Xirp1 Tsc2
Clspn Mettl25b Cnot11 Eif5 Lcn2 Nsun3 C1qtnf5 Abhd16b Lzts2 Gpc2 Top1mt Phf7 Xpnpep1 Itm2a Pde10a Ppp1r8 Hyi Tnfrsf18 Hadh Plin1 Acap2 Slc31a2 Pax5 Foxa3 Trub2
Ing5 Map4k1 Tars3 Rnpc3 Slc26a2 Adcy9 Trappc13 Prkab1 Picalm Ric8b Adam4 Ogdh Crb3 Astl Lrrc27 Sh3gl3 Mix23 Prkcg Snap47 Tmigd1 Tlr6 Dmrtb1 Morn4 Aqp7 Cntn1
Sat2 Mea1 Tenm4 Zfp553 Ca5b Trpv4 Slco2a1 Itpkc Dpy30 Zfhx2 Slc28a3 Srf Tgm6 Ankrd2 Mab21l1 Tmtc1 Trpc4 Dbt Gramd1a Habp4 Tap2 Lsm8 Izumo4 Stard9 Pak5
Tent4b C2cd4c Pwwp3b Apoo Btnl9 Pank1 Bcan Cstb Gm10717 Sh3bp1 Swt1 Mcub Gbp9 Nufip1 Trim69 Dcaf1 Npl Kcnab2 Crlf2 Micu1 Hoxa3 Aqp1 Chmp6 Atl3 Cimap1b
Zfp358 Kansl1l Myrf Idh3b Igf1 Spin4 Alyreffm1 Suv39h2 Asrgl1 Bdh1 Spmap2 Magohb Ppp1cc Spsb3 Enpp5 Rab20 Lrr1 Dyrk3 Mpl Igkv6-32 Bcl2 Zbtb8b Stim1 Ankrd55 Atp1b3
Cc2d1b Sh3bgr Atat1 Ttll9 Lrrfip2 Dctn2 Stil Rpl18 Snapin Togaram1 Xxylt1 Ank1 Cmpk1 Ndufb3 Ppp1r10 Rnf139 Pop1 Cytl1 Rbm34 Acss1 Cdk14 Plch1 Bmpr1a Lmtk3 Axin2
Dnajb13 Gm5089 Qars1 Chd4 Irf2bpl Adam12 Apobec3 Smad7 Bcl2l12 Neb Nelfe Cks2 Klhl28 Ccl25 Zfp280d 4933430I17Rik Ddx28 Eif4ebp3 Desi1 Mpig6b Slc51a Ola1 Retreg3 Isca2 Mmp25
Gm38303 Calhm2 Capn10 Hdhd5 Yipf5 Pgap3 Rpp14 Itih3 Slc20a1 Ereg Traj32 Stard6 Rhobtb2 Rsrc2 Zfp521 Decr2 Srl Rufy4 Srrt Mpc2 Aprt Rnf17 Ccdc78 Lgals4 Myom1
Rpl14 Sppl2a Usp13 Oga A630023A22Rik Tmem89 Paqr8 Gm6760 Tceanc2 Synj2 Adam3 Cyb561a3 Fem1b Tcf4 Pi4kb Rsrp1 Scn1b Acbd6 3110082J24Rik Fcer1a S100z Themis2 Adamtsl2 Xpa Fam169a
Ankrd13a Phf12 Hspa9 Kdm8 Klhdc1 Cluh Aida Lrrc3c Ip6k1 Hint3 Vapb Gipc3 Impg2 Ipo4 Pdx1 Rwdd2b AU040320 Zswim2 Cstf2t Cbll1 Prkx Katnb1 Robo3 Tafa5 Tjap1
Rab1a Qrsl1 Gadd45g Pskh1 Scyl3 Proser2 Tpmt Crocc Zdhhc12 Bcl2a1a Lin52 Fbxl9 Ap5m1 Gfus Skap1 Seh1l Fbxo22 Zfp366 Nuf2 Tfr2 Trp53rkb Fbrs Vangl1 St13 Xpnpep2
Cdh6 Nxf2 Rnf128 Maob Clock Gm3727 Phlpp1 Aplf Zik1 Psmc4 Fbp1 Dhx40 Urah Cgn Zfp617 Rab10 Yae1d1 Prdx2 Arf4 Rps27l Tada1 Kcnj3 Or5m10b Galntl5 Paqr7
Thap12 Epb42 Tatdn2 Irag2 Opa1 Lrsam1 Ebf4 Cchcr1 Myo5c Entpd6 Snap29 Eef1akmt2 Rxylt1 Hs2st1 Acvrl1 Fbxo28 Nqo2 Harbi1 Psmb1 Pms1 Des Acadl Lrriq4 Mbp Birc6
Dmc1 Ankrd23 Chadl Vrk2 Ilk Kptn Ablim3 Acss2 Mtarc1 Grip1 Mlec Ndufs7 Ptpn4 Fam163b Ccdc12 R3hdm1 Elfn1 Azin2 Ppil6 Nedd4l Dlg1 Polr3b Uggt2 Prim1 Snrnp70
Aaas Sez6l2 Nlgn1 Slc28a2 Dynlt4 Ildr1 Lhfpl6 Prmt5 Racgap1 Igkv12-44 Trps1 Nup133 Ints8 Slc37a4 Ubb Slc16a5 9130008F23Rik Clpsl2 Manba P3h1 Gamt Tpst1 Cox6a2 Senp5 Pik3c2b
Alox12e Poglut2 Irf2bp2 Dpyd Ube2l6 Rnf213 C5ar1 Pin1 Aicda Hspa1l Tfcp2l1 Tmod3 Gstz1 Heatr5a Mgst2 Igfn1 Fcrl1 Rab21 Impa1 Usp46 Ccna2 Far1 Clec4e Manea Kdm4c
Nfu1 Hs6st3 Ralgps2 Ccdc38 Dpep1 Krtcap2 Cdr2 Anxa8 Ccdc30 Dpm2 Lrrc74a Pip5k1a Usf3 Lamc2 Ttyh3 Scgb1c1 Slc15a3 Hmgcl Ankra2 Zcrb1 Dnah2 Ercc6l H2-M3 Tubgcp3 Degs2
Eif4g3 Kcnn2 Tuba8 Eif3e Hnrnpu Aldh18a1 Fnbp4 Pfkfb2 Cd59b Snx6 Mroh7 Zfp958 Gzf1 Svbp Bpifa3 Ppp1r3c Cyb561 Slc7a6os Cdin1 Taf5l Gng3 Rab40b Ca6 Arid2 C3
Tusc1 Ntsr1 Zbed6 Lrch3 Fbln1 Ostm1 Blnk Pmepa1 Mxd3 Tent5a Acat1 Rtel1 Slc6a9 Cdnf Celsr2 4933409G03Rik Zdhhc24 Zfp426 Pkp2 Pcyt2 Stmn1 Parp11 Cox8b Intu Dtna
Cmtr1 Nherf2 P2ry2 Zfp292 Maf1 Dusp15 Lrrc57 Clec10a Utp23 Maco1 Tmprss9 Hemk2 Zc2hc1a Nxpe3 D16Ertd472e Emc1 Cysltr1 Cmtm4 Yap1 Cd200l1 Zfp558 Ddx50 Cic Krt88 Rbbp5
Ano6 Adora1 Bbx Ighg2b Chaf1a Rps6kb2 Pcdhb15 Abca14 Slc43a2 Zfp790 Brsk1 Trim63 Tspan1 Ccn2 Itga3 Rnf112 Pcolce2 Clec4a4 H2bc3 Mrpl32 Trp53bp1 Rgs18 Dnajc17 Aco2 Oat
Pheta1 Nat9 F3 Prm1 Nags Ncapd2 Cpn2 Dnajc10 Asgr1 Ankfn1 Ube4a Ccne1 Marveld1 Ptger3 Pde1a Tmem201 Tmem86a Slc25a42 Hid1 Ston2 Iqcb1 Hps4 H2ac11 Ptbp1 Ighv1-31
Rad54b Tspan13 Fgf10 Diaph1 Tab2 Tspan11 Mtrex Tyrobp Stxbp6 Gm8281 Tagap1 Cpa2 Tmem82 Kif18a Tm9sf1 Nrp2 Ube2n Ano10 Haus3 Ift80 Irag1 Xpo7 Cxcl10 Gatb Rab15
Adora2b Exoc1 Dip2b Grsf1 Coq8b Wnt2 Kansl2 Hrc Ltn1 Ces1c Vps4b Tex2 Aif1 Exd1 Gnmt Batf Mink1 Pou3f3 Kifc3 Dpep2 Myom2 Pcgf1 Cbr3 Upk3a Zfp385c
Gm20662 Lamtor1 Simc1 Afm Ccdc107 Lilrb4b Stk33 Nipa1 Spaca4 Mtf2 Uxt Jkamp Sowahc Mrpl54 Trappc10 Dmrta1 Pno1 Gas6 Ctbp1 Morc1 Slc61a1 Fam3a Agtrap Clmp Tinf2
Pros1 Fam180a Adad2 Nr0b1 Safb2 Pudp Ap1m1 Zbtb35 Nup37 Haao Slc29a2 Gm43517 Nars2 Katnip Arhgap24 Cep44 Il17re Rxra Spata31f1a Ctla2a Tlr5 Xrra1 Tedc2 Vwa1 Ergic2
Guca1a Fgf12 Taf7l2 Gabra4 Prr29 Calm1 Cyp51 Zscan12 Rreb1 Slc13a5 Xylt2 Prrt4 Arl5c Paip2b Lnpep Pir Mbtps2 Ctsh Atp8b5 Fzd7 Gast Pabpc1 Noc2l Tomm34 Gpx3
Gosr2 Bicd1 Herc4 Nacc1 Rad23a Tmem33 Mrps34 Nfyb Cldn8 Plac8 Gk2 Igsf5 Trim45 Ska3 B3gnt8 Morf4l1 Gprc5b Nop16 Snai3 Gm10715 Lrrc73 Man1b1 Rps11 Rab7 Isl1
F11r Fbxo11 Rrp12 Lime1 Milr1 Trpd52l3 Ss18l2 Cyth3 Mtor Rbfa Phox2b Amigo3 Trpm3 Kif16b Vps9d1 Cipc Mtco2 Dlc1 Tmem216 Hsd17b14 Pla2g2c Rtn4r Rsad1 Gpm6a Lsg1
Rasal2 Pla2g5 Tg Slc43a1 Pamr1 Adgrg7 Ighv6-4 Nit2 Vpreb1a Cdc40 Vwa2 Lcorl Tdh Gnb2 Irs1 Etv4 Fads3 Strbp Gtf3c4 B3galt6 Doc2a Rasip1 Tmem25 Arhgap15 P2rx6
Zfp984 Gas2l3 Mgat4e Fastk Trim11 Lgals1 Rprd2 Stim2 Ttc16 Flna Galnt3 Dtnb Ramac Arhgap17 Pnpt1 Tmed3 Dph7 Fnip1 Ube2d2a Mrps7 Slc17a5 Bclaf1 Ciart Pcdha4 4933424G06Rik
Meis3 Tspan9 Odad3 Sugct Ccdc85c Bod1l Ranbp1 Mpp1 Ttn Pabir1 Vcp Avil Cfap91 Plekha7 Hapln4 Nxph4 Mtus2 Denr Elavl1 Mip Eqtn Rpusd1 Dhx29 Ntrk1 Stk24
Ttc39b Ccl3 Gng2 Abcg1 Isg15 Patl2 Rdh16f2 Hhex Abcc8 Zfp940 Myo1h Trmt1 Ipo11 Parva F2r Mafa Atg16l1 Zfp707 Ddx20 Wdr82 Btg3 Myo1b Atf7 Kcna6 Nup50
Dnaja3 Tmc5 Map2k3 Il15 Ttc3 Tnfrsf21 Cks1b Marchf8 Xndc1 Aldh5a1 Ippk Nlrc3 Kbtbd2 Trim21 Rhobtb3 Uba6 Phgdh Dnah9 Cypt4 Gng12 4930503B20Rik Cog3 Toporsl Tmem217 Hddc2
Txndc12 Aldh1b1 Esrrg Rgs16 Ca3 Zbbx Tektl1 Prtn3 Alkbh3 Rad54l2 Akt3 Mrln Elk3 Rassf5 Pdcl3 Pdzd4 Mbd4 Rrp1 Pcdhga7 Get3 Mtx3 Ndrg4 Cacybp Slc25a24 Slc11a2
Sdc2 Kat2a Ergic1 Sergef Spindoc Eln Pbrm1 Endod1 Tlcd3a Slc25a22 Yipf4 Marchf7 Abca8b Eepd1 Apol10b Gldn Speg Alkbh5 Hdac10 Eras Man2c1 Uhrf1 Marchf11 Apex2 6820408C15Rik
Fndc1 Klhl2 Cited4 Ecel1 Foxh1 Smarcc1 Srsf2 Nudt14 Tfip11 Susd4 Odaph Iqch Actrt2 Mgat3 Gars1 Cirsr Plp2 Ube2t Gm15446 Adcy7 Mllt10 Pafah1b2 AA474408 Morf4l2 Mcc
Dync1li2 Cryge Dld Ube2v1 Frrs1l Map2k6 Lrrc49 B3gat3 Cabs1 Ptprs Proca1 Trmt9b Plat Rbm8a Ubc Pip4p1 Epdr1 Ccin Susd3 Prrc2b Spatc1 Mif Amz1 Rin1 Smim24
Jmjd7 Fyttd1 Srp14 Tet2 Saxo4 Bdp1 Eif2b1 Tex14 Evi5 Nagpa Serpina3n Cfap210 Rpl34 Srgap3 Mocos Cyp26b1 Mycbpap Tceal8 Ccdc169 Gdap2 Piga Zfp266 Tmem139 Sox18 Stag1
Scamp2 Eya1 Grm7 Tmem208 Zcchc24 Zfp1004 Fbxl4 Zfp87 Pabpc4l Mcoln2 Slfn9 Tnk2 Zscan5b Zfp874b Tap1 Zfp988 Ap1b1 Klhdc8a Emc9 Vcpkmt Gm3264 Lair1 Atp6ap2 Qdpr Pdcd10
Clk4 Tomm22 Patl1 Cnot1 Pitx3 Gramd1b Kiss1r Thumpd3 Ttc5 Pias2 Rev3l Ptprn Cdkl1 Card10 Lrriq3 Rpl32 Bcl2l11 Peg3 Tomm40l Stn1 Fut10 En1 Tmem174 Cdh4 Bbs12
Zbtb42 Ctsb Taf7 Caprin1 Zdhhc21 Sh3gl2 Adgrl1 Twf1 Ppp1r14bl Pym1 Arpc4 Gfi1b Rae1 Myl9 Syt2 Tbp St6gal1 Cish Nmrk1 Ier3 Tdp1 Tapbpl Sncaip Ahnak2 Zfp976
Ankrd6 Ass1 Chad Pycr2 Nr1h2 Ahsa1 Kif5a Gad1 Or1ad8 Gstp1 Epn3 Loxl4 Gata3un Mcrip2 Ska2 Rtn3 Ift27 Clip1 Map7d1 Slc67a1 Smtn Nemf Eef1a2 Abcg4 Leng9
Pou2f2 Fam219b Rtcb Il1rap Fbxo30 Peak1 Poc1b Cep131 Kif19a Ctps1 Meltf Ces2b Alg12 Abca5 Cenpi Ptch2 Kcnq5 Fubp3 Aqp8 Xkr6 Phactr1 Ldhc Ralgapa1 Krtap4-9 Lrrc3
Gtse1 Mcoln3 Cbx5 Wrap73 Ccl7 B4galt1 Rcbtb1 Zbtb26 Rad9b Slc25a47 Gm4952 Scp2d1 Stard10 Evi2b Rcn2 Cdc7 Ormdl1 Casp9 Ywhab Atg4b Odc1 Set Zbtb38 Alg13 C2cd3
Sox6 Serinc3 Agps Rnf113a2 Eef1akmt3 Dele1 Rac1 Yars2 Il1rl2 Alms1 Cfap298 Rpl19 Pam Nr4a2 Dnaaf3 Tmem79 Itprid2 BC035044 Eif3a Dmtf1 Vmn1r89 Hnrnph1 Cyb5r2 Plg Nme3
